Organism: Homo sapiens
Source: miEAA, NPInter mature

microRNAs (47):
hsa-miR-1184, hsa-miR-33a-3p, hsa-miR-885-3p, hsa-miR-942-5p, hsa-miR-2110, hsa-miR-26a-2-3p, hsa-miR-3187-3p, hsa-miR-27b-3p, hsa-miR-193a-3p, hsa-miR-103a-2-5p, hsa-miR-516a-3p, hsa-miR-1182, hsa-miR-758-3p, hsa-miR-607, hsa-miR-491-3p, hsa-miR-338-3p, hsa-miR-608, hsa-miR-649, hsa-miR-569, hsa-miR-759, hsa-miR-26b-3p, hsa-miR-3074-3p, hsa-miR-217-5p, hsa-miR-875-3p, hsa-miR-27a-3p,
hsa-miR-101-3p, hsa-miR-1266-5p, hsa-miR-30b-3p, hsa-miR-92a-2-5p, hsa-miR-1305, hsa-miR-516b-3p, hsa-miR-508-3p, hsa-miR-1276, hsa-miR-488-3p, hsa-miR-130b-3p, hsa-miR-323b-3p, hsa-miR-345-5p, hsa-miR-889-3p, hsa-miR-4307, hsa-miR-877-3p, hsa-miR-296-3p, hsa-miR-1297, hsa-miR-498-5p, hsa-miR-500b-5p, hsa-miR-4271, hsa-miR-362-5p, hsa-miR-107

microRNA set: TTC3
